Set: Endosome
Species: Homo sapiens
Database: Harmonizome dataset COMPARTMENTS Curated Protein Localization Evidence Scores 2025
Description: A membrane-bounded organelle to which materials ingested by endocytosis are delivered. (Gene Ontology, GO_0005768)
Link: http://amigo.geneontology.org/amigo/term/GO:0005768
Set type: cellular component
Association: protein-cellular component associations by integrating evidence from manual literature curation
Measurement: association by literature curation

Genes (855):
SLA2, RNF167, UNC93B1, MICALL1, SLC39A14, STAM, SMIM22, DENND6A, ACD, BAIAP3, RAB15, ZFYVE26, TMEM175, ZFYVE28, CLIP3, RAB11FIP4, NME1, RAB11FIP2, ARF6, TPCN2, LMTK2, MYO1B, ANKRD13B, TUBG1, TRIM27,
F2R, LIPF, LIPG, FZD7, IFITM2, PMEPA1, TMEM59, UNC13D, TMEM9B, TM9SF4, MRC1, PLA2G4B, NCF4, CMTM6, CTNS, ARFGEF2, TBC1D2B, HLA-DRB1, VPS51, LAPTM4A, LAPTM4B, CXCR4, LZTR1, AVL9, STX8,
PMEL, GPR15, F8A2, STX4, ABHD17A, DNAJC13, RAB22A, LEPROT, TBC1D16, RAP2A, TBC1D14, CLTCL1, ALS2, PRKCD, PRKCSH, LRPAP1, FYCO1, MGRN1, MAPKAP1, ATG16L1, TBC1D5, HLA-DRB5, CALCRL, PTP4A2, GRB2,
TMEM230, CDK2, S1PR1, MTMR4, PRSS16, HLA-DRA, GP2, TMEM127, OSBPL6, ARHGAP26, CD164, ANXA2, ANXA6, M6PR, AP5S1, VPS36, FLOT1, SLC26A9, MMP14, EGFR, WDR81, VPS37B, WIPI1, EPHB1, TOM1L1,
STX7, SLC6A4, SLC5A7, EXOC8, FLOT2, SLC26A7, ZFYVE9, ATG9A, PRDX3, CD1E, RNASE1, ANKRD27, CYTIP, RHOB, PRICKLE1, SLC46A1, DNER, SNX11, ATP11A, DGKH, IFITM3, SNX17, SNX16, SNX14, SNX13,
RAB9A, FLT1, RAB10, WDFY2, SLC30A10, VPS4B, SPPL2A, VPS41, SNF8, ERBB2, MAP2K1, USP32, MICAL1, SPPL2B, THSD1, WDFY1, ACKR1, ACKR2, ACKR3, GPER1, SPHK1, ATP13A3, OR2A4, LDLRAD4, MAP2K2,
RNF11, DNM2, CD274, PIK3R4, OSBPL1A, GRAP2, KCNH1, HLA-DMA, CLN6, LAMP2, ABCA2, ANXA8L1, AKAP5, CLVS2, VCAM1, SRC, NDRG1, ABCA1, ABCA3, SYTL4, PIP4P2, TNFAIP1, TUBA1A, USP6, GPC1,
USP8, RFFL, RAB27A, RAB27B, RAPGEF2, RAPGEF1, RFTN1, DAGLA, PIP4P1, CARMIL1, RIN3, SGK3, EZR, CRYZL1, MAGEL2, SLC38A9, OCA2, STARD3NL, CTSE, FGFR4, GPR62, GPR61, WDR91, OR51E2, ADRB1,
AGAP2, KIR2DL4, TPT1, PIP5K1C, CDIP1, F8A3, F8A1, BIRC6, LITAF, KIF13A, TUBGCP4, SNX3, PLD3, STING1, OCRL, VPS13C, TMEM63B, TMEM165, MARCHF3, DENND10, PHETA1, TMEM63A, PLPP2, VPS13A, PHB1,
ENTREP1, SPAAR, PHETA2, LPAR1, BLTP3A, VPS50, CORO1C, CBLIF, BLTP3B, RUBCN, ENTR1, SMPD1, VPS28, MITD1, ATP7B, CARMIL2, HLA-DMB, ECPAS, RELCH, MTM1, DYNC1I1, DIAPH2, RMC1, VPS35L, PLA2G3,
CLEC18A, CLEC18B, MARCHF1, RET, SLC39A4, PPP1R21, HFE, ARRDC3, GPR135, CLEC18C, MAPK3, STARD3, ARHGAP10, TYRP1, CRHR1, TMBIM1, CCZ1B, VTI1B, AP5M1, ARRDC4, SLC31A1, SLC31A2, KIF16B, CLVS1, ANKRD13A,
PML, VPS53, PKN1, APBB2, CHID1, F2RL1, MON2, SLC9A8, SLC9A3, VPS25, SLC9A5, TMEM9, EEA1, TOM1, CCR5, SNX30, CD63, EXPH5, SLC29A3, NISCH, MON1B, MON1A, SLC15A4, VPS52, TNIK,
SCAMP1, SCAMP5, SCAMP2, SNX7, KIAA0319, FCMR, SNX8, RAN, FFAR4, SNX4, TRAK1, BSG, ZFYVE21, PARM1, EPHA3, PTPN23, MFSD8, MAPK1, TGFBR1, DYSF, NEU3, PNKD, REP15, RABGAP1L, ATG9B,
RAB14, SNX6, PSENEN, SNX2, HGS, HYAL3, CNTNAP2, VAMP7, PDIA3, SLC30A3, SNX1, VAMP8, RAP2B, IRAK2, IRAK1, RAP2C, CSH1, SLC30A2, SCARB2, AP1M1, WNT3A, SLC30A4, MICALL2, GRIA1, WLS,
PRL, APOA4, NF2, BACE1, IRAK4, VPS11, TNK2, LDLRAP1, SLC15A3, PDLIM4, APOA2, AP4S1, TAB1, PGA5, CDC50A, RNF144A, ABCB11, ARL8B, LAMTOR4, LAMTOR5, LAMTOR1, LAMTOR2, LAMTOR3, MVB12B, MVB12A,
PICALM, PGA4, PGA3, RABEP1, RABEPK, PI4K2A, TLR4, TLR8, TLR9, UBXN6, SLC9A9, CFTR, TMED7-TICAM2, PLD4, AP3B1, AP3B2, RPS27A, MAGI2, HPS3, PI4KB, APH1B, APH1A, BET1L, WASHC5, WASHC3,
WASHC2A, WASHC4, WASHC2C, NSG2, TRAPPC14, WASHC1, HPS6, HPS5, AP1G1, RAB35, RAB32, RAB31, RAB38, TMEM192, BDKRB2, SLC48A1, TMEM106B, KCNQ1, OPRM1, AVPR1B, AVPR1A, TBC1D3I, TAB2, ADRB2, RNF13,
ATP6V0E1, ATP6V0E2, LHCGR, FLT3, NTRK1, NTRK2, SORT1, NCSTN, VPS45, VPS4A, CLTA, CLTC, CD4, ATP6V1H, CD207, PLIN3, KREMEN2, VIPAS39, FCGR1A, ATP11B, TMEM25, WDR83, SLC5A1, NAPSA, ATP6V1D,
ATP6V1F, ATP6V1A, ZDHHC11, ATP13A2, IRF7, SNX20, SNX21, RHOBTB2, RHOBTB1, AP2M1, RAB11FIP5, FYN, MMGT1, ARHGAP1, CD79A, CYB561A3, RPS6KC1, FIG4, RAB11A, ATP13A4, GPR161, AP1B1, RAB4B, ATP6AP1, ATP6AP2,
RAB43, SLC35D3, IL15RA, UBAP1, TLR7, PTPRN, GIGYF2, TAB3, MFSD12, AP2A1, AP2A2, KCNK6, RAP1A, LDLR, ATP6V0A4, ATP6V0A1, ATP6V0A2, LLGL1, TMEM108, INSR, JAK2, APOE, APOB, ECE1, APP,
RNF112, TCIRG1, WDR44, JAK3, JAK1, ZNF547, VPS29, NOX1, TBC1D17, AP3M1, AP3M2, ULK1, ZNRF1, HDAC6, TRAPPC13, AP4B1, CAV1, APPL1, SLC9B2, NEURL1B, AP1S2, AP1S3, DCSTAMP, GH1, GH2,
TRAPPC2L, AP4E1, UBB, UBC, NBR1, MLC1, VAC14, ATP6V0B, HLA-E, HLA-C, APPL2, ZP2, ACE, TM9SF2, NGFR, PLA2G4E, IL12B, IL12A, MCTP1, RUFY1, RUFY2, ABHD6, FZD5, RBSN, AOC3,
ATP6V0C, BECN1, TRAPPC6B, HLA-B, HLA-A, HLA-G, HLA-F, RIPK1, NAPEPLD, NOTCH1, LGMN, LRAT, AP1S1, UBA52, HSPD1, ATP10B, CTSH, CTSK, OPTN, ATP7A, LNPEP, NPC1, SLC36A2, GGA1, GGA3,
GGA2, TMEM163, STS, ADRA2C, SYT3, ANKFY1, KIDINS220, DKK1, BOK, PCSK9, CTSL, CTSB, AP5Z1, TRAPPC9, TRAPPC1, TRAPPC3, TRAPPC2, TRAPPC4, LRRK2, AP2B1, OCIAD2, OCIAD1, IL15, RAB5C, RAB29,
ATP6V1E1, APOC2, IGF2R, ANTXR2, CTSD, CTSS, CRHBP, RABGEF1, RUSC1, EPHA4, TF, TPCN1, AP5B1, ITGB1, LY96, ABCB6, LRP6, SYT12, ANTXR1, APOC3, RNASEK, ZFYVE27, SNX18, CD74, IL2RB,
YKT6, PRLR, GRIN2B, PIKFYVE, TGFBRAP1, ACAP2, RNF32, INS, RAB7B, CLN3, MMP12, VPS39, APOA1, IL2RG, AP3S1, DGKQ, SH3GL2, TFRC, VPS26A, MAP3K7, TMEM184A, STX6, TRAF6, TRAF3, MREG,
C1D, RHOD, MCOLN1, RHOU, PLEKHM2, CD22, ABCG4, NSG1, VAMP4, AP4M1, NDUFA2, CLCN3, AP2S1, CD8B, UBR4, MYD88, TICAM1, VAMP3, VOPP1, SYNDIG1, CLCN6, AP3S2, GRN, ANXA1, VPS37A,
SFTPC, VPS37C, VPS37D, MYO1D, AVPR2, INPP5F, VPS33B, RAB3C, COMMD1, VPS18, ATP9B, NRP1, AP1AR, STX12, NEURL3, VPS33A, UVRAG, PDCD6IP, SCAMP4, SCAMP3, HLA-DOB, RNF149, BST2, PLEKHF1, RAB37,
DENND6B, HLA-DRB3, PLEKHF2, RAB3D, HLA-DQA1, HLA-DQA2, RAB3B, RASSF9, TOM1L2, CHMP4C, DOP1B, DOP1A, SFTPB, VPS26C, SFTPD, SNX5, SDF4, ASTN2, CHMP4B, SLC66A2, RAB33B, LITAFD, HLA-DQB2, CHMP7, CHMP5,
VAMP5, GOSR2, VPS8, MARCHF8, RAB33A, CLINT1, ARRDC5, RNF103-CHMP3, FCHSD2, RAB23, RAB21, VPS26B, CD68, VPS16, TTPA, RCSD1, PLEKHA3, FCHSD1, STEAP1B, AP3D1, MELTF, RAB3A, RAB26, SFTPA1, SFTPA2,
SIGLEC1, RAB25, CHMP6, CALY, PLEKHJ1, CST7, SNX10, SNX12, CHMP2B, RAB9B, SNX25, SNX27, ATP11C, RAB7A, ZFYVE16, ABHD17B, PIK3C3, RAB11FIP3, ENTHD1, UBAP1L, RAB40C, RAB40B, RAB40A, B2M, RHOA,
CHMP1B, ABCG1, UEVLD, LAMP5, ABHD17C, VPS35, PTPN1, RNF148, ATP6V0D1, ATP6V0D2, TGOLN2, MYCBPAP, MBL2, EPN2, EPN3, LAMP1, ATP9A, RAB8A, RAB8B, COLEC10, VTA1, RAB4A, SLC6A5, PICK1, SLC6A9,
ATP13A5, ASB15, EPN1, STAM2, LAMP3, KDR, PACSIN1, RAB5A, RAB5B, ZDHHC2, CHMP1A, STAMBP, SNX31, SNX32, ABCA5, STEAP4, PACSIN3, PACSIN2, HLA-DPA1, RNF133, CLCN4, TRAPPC5, CLCN5, HLA-DOA, RNF128,
RAB40AL, LTF, GRIPAP1, VTI1A, BACE2, STEAP2, EHD4, STAMBPL1, ASTN1, TLR3, EHD3, PI4K2B, EHD2, EHD1, TNF, TRAPPC10, TBC1D12, SLC9A7, RAB17, WIPF3, SLC11A1, SORL1, STEAP3, SLC11A2, LEPROTL1,
RAB13, RAB12, CHMP2A, STEAP1, TSG101
